Signaling by Overexpressed Wild-Type EGFR in Cancer
Homo sapiens, miEAA, miRPathDB Reactome mature

microRNAs (5):
- hsa-miR-145-5p
- hsa-miR-30e-3p
- hsa-miR-30a-3p
- hsa-miR-30d-3p
- hsa-miR-200a-3p
